Organism: Rattus norvegicus
Source: Gene Ontology annotations
Aspect: biological process
Evidence codes: IEA electronic annotation; ISO sequence orthology

Genes annotated directly (1):
- Nudt15 (nudix hydrolase 15): acts upstream of or within, ISO | involved in, IEA

Further genes annotated to more specific terms (3):
Samhd1, Ada, Nudt16

GO term: purine deoxyribonucleoside triphosphate catabolic process
The chemical reactions and pathways resulting in the breakdown of purine deoxyribonucleoside triphosphate, a compound consisting of a purine base linked to a deoxyribose sugar esterified with triphosphate on the sugar.
Identifier: GO:0009217
Synonyms: purine deoxyribonucleoside triphosphate breakdown; purine deoxyribonucleoside triphosphate catabolism; purine deoxyribonucleoside triphosphate degradation
Parent terms: is a purine nucleoside triphosphate catabolic process; is a purine deoxyribonucleoside triphosphate metabolic process
Child terms with annotated genes: dGTP catabolic process (2); dITP catabolic process (1); dATP catabolic process (2)
